# FILIP1L

Organism: Homo sapiens
Source: miEAA, NPInter mature

microRNAs (34):
- hsa-miR-422a
- hsa-miR-625-3p
- hsa-miR-1275
- hsa-miR-432-3p
- hsa-miR-1226-3p
- hsa-miR-2115-3p
- hsa-miR-1243
- hsa-miR-378a-3p
- hsa-miR-378c
- hsa-miR-502-3p
- hsa-miR-518a-3p
- hsa-miR-1255a
- hsa-miR-3200-3p
- hsa-miR-374a-3p
- hsa-miR-4302
- hsa-miR-361-3p
- hsa-miR-1255b-5p
- hsa-miR-3201
- hsa-miR-1269a
- hsa-miR-3199
- hsa-miR-222-3p
- hsa-miR-1287-5p
- hsa-miR-527
- hsa-miR-378b
- hsa-miR-1288-3p
- hsa-miR-3126-3p
- hsa-miR-149-3p
- hsa-miR-144-3p
- hsa-miR-541-3p
- hsa-miR-3074-3p
- hsa-miR-145-3p
- hsa-miR-3169
- hsa-miR-3159
- hsa-miR-16-1-3p
